Set: negative regulation of ubiquitin protein ligase activity (GO:1904667)
Species: Drosophila melanogaster
Database: FlyEnrichr library GO Biological Process GeneRIF
Set type: genes linked to the term through PubMed papers that mention both

Genes (15):
Diap2, dnr1, Dredd, Drice, E2f1, Egfr, hpo, mir-11, mir-998, Myc, Nedd4, puff, Rbf, slmb, Smurf
